# papaverine

Organism: Homo sapiens
Source: DrugCentral

Targets (16):
- ACHE (acetylcholinesterase (Yt blood group)): pIC50 4.61; enzyme
- CYP2C19 (cytochrome P450 family 2 subfamily C member 19): pIC50 6.118; enzyme
- KCNH2 (potassium voltage-gated channel subfamily H member 2): pIC50 5.14; ion channel
- PADI4 (peptidyl arginine deiminase 4): pIC50 4.41; enzyme
- PDE10A (phosphodiesterase 10A): pIC50 7.77; enzyme
- PDE1A (phosphodiesterase 1A): pIC50 5.05; enzyme
- PDE1B (phosphodiesterase 1B): pIC50 5.05; enzyme
- PDE1C (phosphodiesterase 1C): pIC50 5.05; enzyme
- PDE2A (phosphodiesterase 2A): pIC50 5.64; enzyme
- PDE3A (phosphodiesterase 3A): pKi 6.55; enzyme
- PDE3B (phosphodiesterase 3B): pKi 6.38; enzyme
- PDE4A (phosphodiesterase 4A): pIC50 6.088; enzyme
- PDE4B (phosphodiesterase 4B): enzyme
- PDE4D (phosphodiesterase 4D): pIC50 5.85; enzyme
- PDE5A (phosphodiesterase 5A): pIC50 5.06; enzyme
- SHMT2 (serine hydroxymethyltransferase 2): pIC50 5.57; enzyme
